MP:0004860 dilated kidney collecting duct
Mus musculus, Enrichr library MGI Mammalian Phenotype 2017

Set type: genes associated with a phenotype

Genes (16):
- Cntrl (centriolin)
- Invs (inversin)
- Vamp8 (vesicle-associated membrane protein 8)
- Foxd1 (forkhead box D1)
- Nek8 (NIMA (never in mitosis gene a)-related expressed kinase 8)
- Dlg1 (discs large MAGUK scaffold protein 1)
- Akr1b1 (aldo-keto reductase family 1 member B)
- Aqp2 (aquaporin 2)
- Pcca (propionyl-Coenzyme A carboxylase, alpha polypeptide)
- Arhgdia (Rho GDP dissociation inhibitor alpha)
- Dchs1 (dachsous cadherin related 1)
- Agt (angiotensinogen)
- Uox (urate oxidase)
- Umod (uromodulin)
- Nphp3 (nephronophthisis 3 (adolescent))
- Mks1 (MKS transition zone complex subunit 1)
